Gene set: mitotic sister chromatid segregation (GO:0000070)
Species: Caenorhabditis elegans
Database: WormEnrichr library GO Biological Process AutoRIF
Set type: genes linked to the term through PubMed papers that mention both

Genes (30):
- hcp-4 (HoloCentric chromosome binding Protein)
- wapl-1 (WAPL domain-containing protein;Wings apart-like protein homolog 1)
- air-2 (Aurora/IPL1-related protein kinase 2)
- cyb-2.2 (Cyclin N-terminal domain-containing protein)
- cls-2 (Protein CLASP-2;TOG domain-containing protein)
- cya-1 (G2/mitotic-specific cyclin-A1)
- cdk-1 (Cyclin-dependent kinase 1)
- mdf-1 (uncharacterized protein)
- htp-3 (HORMA domain-containing protein)
- gsp-1 (Serine/threonine-protein phosphatase PP1-alpha)
- smc-3 (Structural maintenance of chromosomes protein 3)
- smc-4 (Structural maintenance of chromosomes protein 4)
- coh-1 (Rad21/Rec8-like protein C-terminal eukaryotic domain-containing protein;Rad21_Rec8 domain-containing protein)
- dpy-28 (Condensin complex subunit 1)
- sgo-1 (Shugoshin)
- san-1 (BUB1 N-terminal domain-containing protein)
- scc-3 (Cohesin subunit scc-3)
- gsp-2 (Serine/threonine-protein phosphatase PP1-beta)
- scc-1 (Sister chromatid cohesion protein 1)
- hcp-3 (Histone H3-like centromeric protein hcp-3)
- zen-4 (Kinesin-like protein)
- rad-51 (DNA repair protein RAD51 homolog)
- mix-1 (Mitotic chromosome and X-chromosome-associated protein mix-1)
- coh-3 (Rad21/Rec8-like protein C-terminal eukaryotic domain-containing protein)
- lab-1 (Long arms of the bivalent protein 1)
- sep-1 (Separin homolog sep-1)
- cyb-3 (G2/mitotic-specific cyclin-B3)
- rec-8 (Meiotic recombination protein rec-8)
- cyb-2.1 (G2/mitotic-specific cyclin-B)
- cyb-1 (G2/mitotic-specific cyclin-B1)
